Organism: Xenopus laevis
Source: Alliance of Genome Resources disease annotations
Evidence codes: IEA electronic annotation

Associated genes (1):
- gtf2h5.L (general transcription factor IIH subunit 5 L homeolog): implicated via orthology, IEA based on GTF2H5 (Hsa)

Disease: photosensitive trichothiodystrophy 3
A photosensitive trichothiodystrophy that has material basis in homozygous or compound heterozygous mutation in the GTF2H5 gene on chromosome 6q25.3.
Identifier: DOID:0111871
Synonyms: trichothiodystrophy, complementation group A; TTD3; TTDA
Parent terms: is a autosomal recessive disease; is a photosensitive trichothiodystrophy
